Organism: Macaca mulatta
Source: Gene Ontology annotations
Aspect: cellular component
Evidence codes: IBA biological aspect of ancestor; IDA direct assay; IEA electronic annotation; ISS sequence or structural similarity

Genes annotated directly (7):
- FYN (FYN proto-oncogene, Src family tyrosine kinase): located in, IEA | is active in, IEA
- GABRD (gamma-aminobutyric acid type A receptor subunit delta): part of, IEA
- GRIK1 (glutamate ionotropic receptor kainate type subunit 1): located in, IDA PMID:24872565
- GRM5 (glutamate metabotropic receptor 5): located in, IEA | is active in, IEA
- LRIT3 (leucine rich repeat, Ig-like and transmembrane domains 3): located in, IEA | is active in, IEA
- PRNP (prion protein): colocalizes with, IEA | is active in, IEA
- PSEN1 (presenilin 1): is active in, IEA | located in, IEA

Genes annotated directly: located in, IEA (179):
A0A1D5Q2R6, A0A1D5QBC4, ACAD9, ADCY4, ADCY8, AGO2, ALCAM, AMIGO1, ARHGAP44, ASIC1, ATP7A, AZIN2, BACE1, BDNF, BSN, C4B, CACNA1A, CACNA1C, CADM1, CALB2, CASC3, CD2AP, CHL1, CLSTN2, CLSTN3,
CNNM1, CNTNAP4, COBL, CPNE6, CPT1C, CRMP1, CTTN, CYP46A1, DBN1, DBNL, DENND1A, DGKI, DHX36, DIP2B, DLG4, DNER, DPYSL2, DPYSL5, DRD1, DRD2, ELAVL4, ELOVL5, EPM2A, FARP1, FMR1,
FXR1, FZD3, FZD4, GABBR1, GABRA1, GABRA2, GABRA5, GAP43, GCHFR, GLRA1, GLRB, GNAI2, GNAO1, GNAZ, GNB3, GNG13, GOPC, GRIN1, GRM1, GRM2, GRM7, HDAC6, HOGA1, IGSF9, IL1RAPL1,
IL6ST, INPP5A, INPP5F, KCNB1, KCNC3, KCND2, KCND3, KCNE3, KCNK1, KIF21A, KIF21B, KIF3B, KNDC1, LAMP5, LHFPL4, LOC695935, LOC721200, LOC723314, LRFN3, LRIT1, LRP2, LYNX1, MAGEE1, MAP2, MAPK8IP1,
MAPK8IP3, MARK1, MARK2, MARK3, MARK4, MLPH, MPDZ, MTOR, MYO1D, N4BP3, NECAB2, NEURL1, NF1, NPTN, NR1D1, NRDC, NTRK2, NYX, OPA1, OPHN1, OPRD1, OPRK1, OPRL1, PALM, PALMD,
PCDH8, PI4K2A, PLCB4, PLK2, PRKAA1, PRKAA2, PRKCG, RAB17, RACK1, RBM3, RELN, RGS12, RGS14, RGS8, RIN3, ROS1, RTN1, SAMD4A, SEMA4F, SGCE, SHANK1, SKOR1, SLC12A5, SLC32A1, SLC4A10,
SLC4A8, SLC8A1, SLC8A2, SLC8A3, SLC9A6, SLITRK2, SLURP2, SNAP47, SNX14, SORCS2, STAU1, STX3, SYAP1, SYNDIG1, SYT11, TANC1, TAOK2, TMEM222, TPBG, TRAPPC4, TRIM3, TRIM9, TSC22D4, TUBB3, UBXN2A,
UNC5C, URI1, WDR47, ZDHHC5

Genes annotated directly: is active in, IBA (63):
- STRN (striatin)
- HTR2B (5-hydroxytryptamine receptor 2B)
- HTR1B (5-hydroxytryptamine receptor 1B)
- HTR2C (5-hydroxytryptamine receptor 2C)
- TRAK2 (trafficking kinesin protein 2)
- PPP1R9B (protein phosphatase 1 regulatory subunit 9B)
- EPHA3 (EPH receptor A3)
- SCGN (secretagogin, EF-hand calcium binding protein)
- EPHA6 (EPH receptor A6)
- HTR1F (5-hydroxytryptamine receptor 1F)
- A0A5F7ZJN7
- MAGI2 (membrane associated guanylate kinase, WW and PDZ domain containing 2)
- MAP1S (microtubule associated protein 1S)
- HRH1 (histamine receptor H1)
- ADORA1 (adenosine A1 receptor)
- A0A5F7ZVD9
- EPHA10 (EPH receptor A10)
- HTR5A (5-hydroxytryptamine receptor 5A)
- HTR6 (5-hydroxytryptamine receptor 6)
- HRH4 (histamine receptor H4)
- PPP1R9A (protein phosphatase 1 regulatory subunit 9A)
- CHRM3 (cholinergic receptor muscarinic 3)
- HCN4 (hyperpolarization activated cyclic nucleotide gated potassium channel 4)
- CHRM5 (cholinergic receptor muscarinic 5)
- PHAF1 (phagosome assembly factor 1)
- RAB5A (RAB5A, member RAS oncogene family)
- TRAK1 (trafficking kinesin protein 1)
- HCN2 (hyperpolarization activated cyclic nucleotide gated potassium and sodium channel 2)
- CNIH3 (cornichon family AMPA receptor auxiliary protein 3)
- SORBS2 (sorbin and SH3 domain containing 2)
- HTR7 (5-hydroxytryptamine receptor 7)
- CHRM4 (cholinergic receptor muscarinic 4)
- MAP6 (microtubule associated protein 6)
- HOMER2 (homer scaffold protein 2)
- KIF1C (kinesin family member 1C)
- BRINP1 (BMP/retinoic acid inducible neural specific 1)
- HRH2 (histamine receptor H2)
- KIF1A (kinesin family member 1A)
- HCN3 (hyperpolarization activated cyclic nucleotide gated potassium channel 3)
- C6H5orf47 (chromosome 6 C5orf47 homolog)
- HOMER3 (homer scaffold protein 3)
- SMO (smoothened, frizzled class receptor)
- CRHR2 (corticotropin releasing hormone receptor 2)
- ZWINT (ZW10 interacting kinetochore protein)
- NCDN (neurochondrin)
- KIF1B (kinesin family member 1B)
- HRH3 (histamine receptor H3)
- EPHB6 (EPH receptor B6)
- STRN3 (striatin 3)
- EPHA7 (EPH receptor A7)
- BRINP3 (BMP/retinoic acid inducible neural specific 3)
- CNIH2 (cornichon family AMPA receptor auxiliary protein 2)
- SLC5A7 (solute carrier family 5 member 7)
- HTR1D (5-hydroxytryptamine receptor 1D)
- HTR4 (5-hydroxytryptamine receptor 4)
- BRINP2 (BMP/retinoic acid inducible neural specific 2)
- COMT (catechol-O-methyltransferase)
- HTR1E (5-hydroxytryptamine receptor 1E)
- STRN4 (striatin 4)
- CHRM2 (cholinergic receptor muscarinic 2)
- CRIPT (CXXC repeat containing interactor of PDZ3 domain)
- EPHA5 (EPH receptor A5)
- SAMD14 (sterile alpha motif domain containing 14)

Genes annotated directly: located in, IEA; ISS (6):
- ARHGEF15 (Rho guanine nucleotide exchange factor 15)
- GPER1 (G protein-coupled estrogen receptor 1)
- MAPT (microtubule associated protein tau)
- MME (membrane metalloendopeptidase)
- NLGN4X (neuroligin 4 X-linked)
- OPRM1 (opioid receptor mu 1)

Genes annotated directly: is active in, IBA | located in, IEA (23):
- ABITRAM (actin binding transcription modulator)
- ADGRB1 (adhesion G protein-coupled receptor B1)
- ALS2 (alsin Rho guanine nucleotide exchange factor ALS2)
- ATXN10 (ataxin 10)
- CALB1 (calbindin 1)
- EPHA4 (EPH receptor A4)
- EPHB1 (EPH receptor B1)
- EPHB2 (EPH receptor B2)
- HCN1 (hyperpolarization activated cyclic nucleotide gated potassium channel 1)
- HTR1A (5-hydroxytryptamine receptor 1A)
- HTT (huntingtin)
- KCNA1 (potassium voltage-gated channel subfamily A member 1)
- KCNA2 (potassium voltage-gated channel subfamily A member 2)
- KCNB2 (potassium voltage-gated channel subfamily B member 2)
- KLHL1 (kelch like family member 1)
- MAP1A (microtubule associated protein 1A)
- MAP1B (microtubule associated protein 1B)
- PRSS12 (serine protease 12)
- SARM1 (sterile alpha and TIR motif containing 1)
- SPG11 (SPG11 vesicle trafficking associated, spatacsin)
- TMEM266 (transmembrane protein 266)
- UBE2D4 (ubiquitin conjugating enzyme E2 D4)
- VSTM5 (V-set and transmembrane domain containing 5)

Genes annotated directly: located in, IEA | is active in, IBA (6):
- EPHB3 (EPH receptor B3)
- GPHN (gephyrin)
- HTR2A (5-hydroxytryptamine receptor 2A)
- LRRK2 (leucine rich repeat kinase 2)
- NSG1 (neuronal vesicle trafficking associated 1)
- THY1 (Thy-1 cell surface antigen)

Genes annotated directly: is active in, IEA (12):
- GRM6 (glutamate metabotropic receptor 6)
- RGS7 (regulator of G protein signaling 7)
- SYN1 (synapsin I)
- CAPRIN1 (cell cycle associated protein 1)
- BMPR2 (bone morphogenetic protein receptor type 2)
- SLC1A1 (solute carrier family 1 member 1)
- NLGN2 (neuroligin 2)
- GPR179 (G protein-coupled receptor 179)
- MAPRE2 (microtubule associated protein RP/EB family member 2)
- APP (amyloid beta precursor protein)
- GNB5 (G protein subunit beta 5)
- MDGA1 (MAM domain containing glycosylphosphatidylinositol anchor 1)

Genes annotated directly: located in, ISS (4):
- NLGN3 (neuroligin 3)
- LRP4 (LDL receptor related protein 4)
- APOD (apolipoprotein D)
- CHRNA7 (cholinergic receptor nicotinic alpha 7 subunit)

Further genes annotated to more specific terms (105):
- ABHD12 (abhydrolase domain containing 12, lysophospholipase)
- ABHD13 (abhydrolase domain containing 13)
- ABHD17A (abhydrolase domain containing 17A, depalmitoylase)
- ABHD17B (abhydrolase domain containing 17B, depalmitoylase)
- ABR (ABR activator of RhoGEF and GTPase)
- AKAP5 (A-kinase anchoring protein 5)
- ANKS1B (ankyrin repeat and sterile alpha motif domain containing 1B)
- APBA1 (amyloid beta precursor protein binding family A member 1)
- APBA2 (amyloid beta precursor protein binding family A member 2)
- APBA3 (amyloid beta precursor protein binding family A member 3)
- ARHGEF2 (Rho/Rac guanine nucleotide exchange factor 2)
- ATP6AP2 (ATPase H+ transporting accessory protein 2)
- BCR (BCR activator of RhoGEF and GTPase)
- BLOC1S6 (biogenesis of lysosomal organelles complex 1 subunit 6)
- CAMK2A (calcium/calmodulin dependent protein kinase II alpha)
- CD3E (CD3 epsilon subunit of T-cell receptor complex)
- CLCN2 (chloride voltage-gated channel 2)
- CLU (clusterin)
- CTTNBP2 (cortactin binding protein 2)
- DAGLA (diacylglycerol lipase alpha)
- DOCK10 (dedicator of cytokinesis 10)
- FBXO2 (F-box protein 2)
- FRMPD4 (FERM and PDZ domain containing 4)
- GABRA3 (gamma-aminobutyric acid type A receptor subunit alpha3)
- GABRA4 (gamma-aminobutyric acid type A receptor subunit alpha4)
- GABRA6 (gamma-aminobutyric acid type A receptor subunit alpha6)
- GABRB2 (gamma-aminobutyric acid type A receptor subunit beta2)
- GABRB3 (gamma-aminobutyric acid type A receptor subunit beta3)
- GABRE (gamma-aminobutyric acid type A receptor subunit epsilon)
- GABRG1 (gamma-aminobutyric acid type A receptor subunit gamma1)
- GABRG2 (gamma-aminobutyric acid type A receptor subunit gamma2)
- GABRG3 (gamma-aminobutyric acid type A receptor subunit gamma3)
- GIGYF2 (GRB10 interacting GYF protein 2)
- GIPC1 (GIPC PDZ domain containing family member 1)
- GPM6A (glycoprotein M6A)
- GRIA1 (glutamate ionotropic receptor AMPA type subunit 1)
- GRIA2 (glutamate ionotropic receptor AMPA type subunit 2)
- GRIA3 (glutamate ionotropic receptor AMPA type subunit 3)
- GRIA4 (glutamate ionotropic receptor AMPA type subunit 4)
- GRID1 (glutamate ionotropic receptor delta type subunit 1)
- GRID2 (glutamate ionotropic receptor delta type subunit 2)
- GRIK2 (glutamate ionotropic receptor kainate type subunit 2)
- GRIK3 (glutamate ionotropic receptor kainate type subunit 3)
- GRIK4 (glutamate ionotropic receptor kainate type subunit 4)
- GRIK5 (glutamate ionotropic receptor kainate type subunit 5)
- GRIN2A (glutamate ionotropic receptor NMDA type subunit 2A)
- GRM3 (glutamate metabotropic receptor 3)
- GSK3B (glycogen synthase kinase 3 beta)
- HOMER1 (homer scaffold protein 1)
- HSP90AA1 (heat shock protein 90 alpha family class A member 1)
- HSP90AB1 (heat shock protein 90 alpha family class B member 1)
- ICAM5 (intercellular adhesion molecule 5)
- IFT20 (intraflagellar transport 20)
- IFT52 (intraflagellar transport 52)
- IFT57 (intraflagellar transport 57)
- INPP5J (inositol polyphosphate-5-phosphatase J)
- JPH4 (junctophilin 4)
- KCNA4 (potassium voltage-gated channel subfamily A member 4)
- KCNC1 (potassium voltage-gated channel subfamily C member 1)
- KCNC2 (potassium voltage-gated channel subfamily C member 2)
- KCNC4 (potassium voltage-gated channel subfamily C member 4)
- KCND1 (potassium voltage-gated channel subfamily D member 1)
- KCNN2 (potassium calcium-activated channel subfamily N member 2)
- KIF5A (kinesin family member 5A)
- KIF5B (kinesin family member 5B)
- KIF5C (kinesin family member 5C)
- KIFC2 (kinesin family member C2)
- LRRC4C (leucine rich repeat containing 4C)
- LZTS1 (leucine zipper tumor suppressor 1)
- LZTS3 (leucine zipper tumor suppressor family member 3)
- MPP2 (MAGUK p55 scaffold protein 2)
- MYH10 (myosin heavy chain 10)
- MYL7 (myosin light chain 7)
- NGFR (nerve growth factor receptor)
- NOS1 (nitric oxide synthase 1)
- OSBP2 (oxysterol binding protein 2)
- PDLIM4 (PDZ and LIM domain 4)
- PPFIA2 (PTPRF interacting protein alpha 2)
- PPP3CA (protein phosphatase 3 catalytic subunit alpha)
- PRKAR2B (protein kinase cAMP-dependent type II regulatory subunit beta)
- PSD (pleckstrin and Sec7 domain containing)
- PTCHD1 (patched domain containing 1)
- PTEN (phosphatase and tensin homolog)
- PTPRO (protein tyrosine phosphatase receptor type O)
- RPH3A (rabphilin 3A)
- RTN4R (reticulon 4 receptor)
- SEZ6 (seizure related 6 homolog)
- SHANK2 (SH3 and multiple ankyrin repeat domains 2)
- SHANK3 (SH3 and multiple ankyrin repeat domains 3)
- SHISA6 (shisa family member 6)
- SHISA7 (shisa family member 7)
- SHISA8 (shisa family member 8)
- SHISA9 (shisa family member 9)
- SOD1 (superoxide dismutase 1)
- SRGAP2 (SLIT-ROBO Rho GTPase activating protein 2)
- STAU2 (staufen double-stranded RNA binding protein 2)
- SYNGAP1 (synaptic Ras GTPase activating protein 1)
- TANC2 (tetratricopeptide repeat, ankyrin repeat and coiled-coil containing 2)
- TENM2 (teneurin transmembrane protein 2)
- TNN (tenascin N)
- TRPV1 (transient receptor potential cation channel subfamily V member 1)
- UHMK1 (U2AF homology motif kinase 1)
- ZC3H14 (zinc finger CCCH-type containing 14)
- ZDHHC12 (zinc finger DHHC-type palmitoyltransferase 12)
- ZNF804A (zinc finger protein 804A)

GO term: dendrite
A neuron projection that has a short, tapering, morphology. Dendrites receive and integrate signals from other neurons or from sensory stimuli, and conduct nerve impulses towards the axon or the cell body. In most neurons, the impulse is conveyed from dendrites to axon via the cell body, but in some types of unipolar neuron, the impulse does not travel via the cell body.
Identifier: GO:0030425
Parent terms: is a neuron projection; part of dendritic tree
Child terms with annotated genes: dendrite membrane (31); dendrite cytoplasm (12); dendritic spine (99); dendritic shaft (16); dendrite terminus (11); apical dendrite (6); basal dendrite (1); CA3 pyramidal cell dendrite (3); dendritic microtubule (2); proximal dendrite (1)
